Transcription factor: Nrf1 (nuclear respiratory factor 1)
Species: Rattus norvegicus
Database: TransmiR v3, literature

Activated microRNAs (1):
- rno-mir-4458: H9c2, Luciferase reporter assay; PMID 31942725
